Organism: Homo sapiens
Source: Enrichr library Rummagene transcription factors
Set type: gene sets mined from supplementary tables of open-access papers
Resource: https://rummagene.com/

Genes (878):
A2M, AAMP, ABCA1, ABCA3, ABCA5, ABCC1, ABCC3, ABCC5, ABLIM1, ABR, ACAP3, ACO2, ACSL1, ACY3, ADAM9, ADAMTS12, ADARB1, ADCY6, ADORA2A, ADRA2C, AFAP1, AGBL2, AGR2, AGTPBP1, AHI1,
AIFM3, AK1, AK9, AKR1B1, ALCAM, ALDH4A1, ALG14, AMOT, AMOTL2, ANK3, ANKFN1, ANKMY1, ANKRD45, ANKS3, ANTKMT, ANXA2, ANXA2P2, ANXA9, AP3B2, AP4E1, APLP1, ARFGAP3, ARHGAP42, ARHGAP45, ARHGAP6,
ARHGEF10L, ARHGEF18, ARID1B, ARID3C, ARL4C, ARL6IP1, ARMC3, ARNT, ARPC1A, ARRDC3, ASB7, ATF6, ATG9B, ATP11A, ATP13A4, ATP2A3, AVPR2, AXDND1, B3GNT5, BAHD1, BBS4, BCL7A, BDH1, BECN1, BEND5,
BGN, BIN3, BIRC7, BLM, BMAL1, BMAL2, BMP3, C1D, C1GALT1C1, CA7, CACNB1, CACNB2, CADM4, CAPN13, CARD11, CARMIL1, CARS1, CARTPT, CAST, CC2D2A, CCDC102A, CCDC12, CCDC146, CCDC15, CCDC150,
CCDC169, CCDC33, CCDC60, CCDC63, CCDC78, CCDC83, CCDC85C, CCDC87, CCNA1, CCPG1, CCSER1, CCT2, CDC14A, CDC25B, CDC25C, CDK13, CDK5RAP3, CDKL4, CDKL5, CDKN1B, CELF3, CEP112, CEP164, CEP57L1, CEP68,
CERKL, CERS3, CERT1, CETN3, CFAP184, CFAP251, CFAP36, CFAP44, CFAP45, CFAP58, CFAP65, CFAP70, CFAP97, CFP, CHCHD4, CHD2, CHD9, CHKA, CHMP1A, CHST14, CIBAR2, CIC, CLPP, CLUH, CNNM2,
CNNM4, CNPY2, CNTRL, COA7, COL18A1, COL9A3, COQ8B, CPSF4, CPSF7, CRABP2, CRAMP1, CREBZF, CROCC, CRYBG3, CTC1, CTCF, CXADR, CXCL12, CYB5B, CYCS, CYP27A1, DAG1, DAGLA, DAP3, DBI,
DCDC2, DCDC2B, DCP1B, DCTN4, DCUN1D5, DDIT4, DEAF1, DENND2B, DENND5B, DHRS3, DIMT1, DIS3L2, DISP1, DIXDC1, DKK1, DLEC1, DLG1, DLGAP5, DLL1, DLX3, DLX4, DNAAF1, DNAAF10, DNAAF11, DNAAF19,
DNAH1, DNAH2, DNAH3, DNAH5, DNAH7, DNAH8, DNAI3, DNAI7, DNAJB14, DNAJB9, DNAJC27, DNAL1, DNAL4, DNASE1L3, DNMT1, DOP1A, DPP9, DPY19L3, DR1, DRC11, DRC2, DRC7, DRC8, DUSP5, DVL3,
DYNC2I1, DYNLT5, DZIP1L, E2F7, EBP, EEFSEC, EEIG1, EEIG2, EFCAB5, EFCAB7, EFCC1, EFHC1, EFHC2, EFHD1, EGFLAM, EGFR, EGLN3, EHBP1, EIF1, EIF2AK1, EIF4E2, EIF4G1, ELAVL3, ELF1, ELMO1,
ELMOD2, ELMOD3, ELOA, ENO4, ENOX1, EPB41L4A, EPHA2, EPHA4, EPHB1, EPHB3, EPHX1, EPHX2, ERI1, ESYT3, ETAA1, ETV1, ETV3, EVPL, FAIM, FAM161A, FAM169A, FAM174A, FAM184A, FAM50A, FAM76B,
FAM81B, FANCD2, FANK1, FBRS, FBRSL1, FBXL13, FBXL22, FBXO43, FDPS, FES, FGD3, FGD6, FGFR1, FGR, FHDC1, FHL3, FIGN, FLNA, FMN1, FNBP1, FNDC3B, FOXC1, FREM3, FRMD4A, FRY,
FSIP1, FURIN, FZD6, GAB3, GAL3ST4, GALNT18, GALNT4, GALNT5, GALNT7, GATAD2A, GBA2, GCOM1, GLB1L2, GLI2, GLO1, GMEB2, GMPPA, GMPR2, GNE, GNS, GOLM1, GORAB, GPCPD1, GPR156, GPR37,
GRAMD4, GRB10, GRB7, GRK6, GSE1, GSK3A, GTF3C2, H1-0, HADHA, HAND2, HCFC1, HCK, HDAC10, HDX, HERC1, HEXIM1, HHIPL1, HIPK3, HK2, HMG20B, HNRNPDL, HNRNPH3, HOXA3, HS2ST1, HS6ST1,
HSD17B12, HSPG2, HSPH1, HTT, HYDIN, IFFO2, IFT140, IFT172, IFT54, IFT80, IFT81, IFT88, IGF1R, IGSF9B, IKZF2, IL17RD, IL17RE, IQSEC2, IRAK4, IRF2BPL, IRF3, IRS2, ITGA5, ITGB3, ITGB6,
ITPKB, ITPR3, ITPRIP, JKAMP, JMY, JUN, KANK3, KATNAL2, KAZN, KCNK1, KCNRG, KDM5B, KIAA0319L, KIAA0513, KIAA0586, KIAA1191, KIAA1217, KIF1B, KIF1C, KIF22, KIF9, KIZ, KLF13, KLF2, KLHDC7A,
KLHL22, KLHL25, KLHL36, KLHL41, KMT2E, KPNA4, KRT222, LAMA5, LARP1, LAYN, LCP1, LDLR, LIPA, LIPG, LMCD1, LMNA, LMTK1, LPCAT3, LPCAT4, LPGAT1, LPIN2, LRP2BP, LRRC23, LRRC34, LRRC43,
LRRC46, LRRC58, LRRC61, LRRC63, LRRC71, LRRC73, LRRC9, LRRIQ3, LRTOMT, LSM4, LTBP1, LTN1, LYPD6B, LYSMD4, MAGI1, MALT1, MAN1A2, MAP2, MAP7, MAPK6, MAST3, MBIP, MCC, MCRIP1, MDH1B,
MED10, MEGF8, MEIS1, MEIS2, MEX3B, MFAP3L, MGAT1, MGAT4A, MICAL2, MID1IP1, MLLT3, MMP14, MNS1, MOCS3, MOK, MORN3, MPRIP, MPV17L2, MREG, MRPL1, MSI1, MSX1, MTF1, MVB12B, MVP,
MXD1, MXI1, MYCBP, MYCBPAP, MYL6, MYO5C, MYOF, MYT1, MYZAP, N4BP3, NAA30, NCALD, NCAM1, NCAPG, NCOA1, NEK10, NEK5, NEMP1, NEXN, NFE2L2, NFIL3, NHSL2, NIPAL1, NKX2-3, NME5,
NOD1, NPEPPS, NPHP4, NR4A1, NRG1, NSD1, NSG2, NSMCE2, NSMF, NTN3, NUBP2, NUFIP1, NUMBL, NWD1, NXN, ODAD2, ODAD3, OGFR, OIP5, ORC4, OSBPL2, OSBPL9, OVOL1, P3H2, P3H3,
P3H4, PACRG, PALLD, PAQR5, PARD6B, PAX2, PDE4C, PDE4DIP, PDE9A, PDGFRA, PDIA6, PDP2, PEAK1, PELO, PEMT, PFDN6, PFKFB3, PFKP, PFN2, PHF23, PHF5A, PHLDB3, PHYHD1, PIF1, PIM3,
PIP5KL1, PITX1, PKP2, PLCB3, PLCB4, PLD1, PLEKHA6, PLEKHA7, PLEKHM2, PLK3, PLOD3, PLXNA3, PLXNB3, PM20D1, PNKD, PNPLA3, POC1B, POC1B-GALNT4, POF1B, POLR2F, POLR2K, POLR2M, POPDC2, PPA2, PPARGC1A,
PPP3CA, PPP4R4, PRDM1, PRDM14, PRICKLE3, PRIMPOL, PRKCA, PRKCB, PRR11, PRR5, PSD4, PSIP1, PTBP3, PTCH2, PTGR3, PTP4A1, PTPN12, PTPN6, PTPRD, PTPRZ1, PWWP2A, PYGO2, RAB27B, RAB28, RAB36,
RAB3A, RABEPK, RABGAP1L, RABL2A, RABL2B, RAD54B, RANBP3L, RAP2C, RAPGEF1, RASAL2, RASEF, RASGRP4, RASSF8, RBBP8, RBL2, RBM26, RBMS2, REC8, RELL2, RER1, RFX2, RFXANK, RGS12, RGS2, RGS22,
RHBDL3, RHOBTB2, RIBC1, RIBC2, RIMS2, RND3, RNF157, RNF183, RNF223, RNF224, RNF32, RNFT1, RO60, ROPN1L, RP1, RPGRIP1L, RREB1, RRP12, RSPH10B, RSPH10B2, RSPH3, S1PR2, SACK1A, SACK1D, SACK1G,
SANBR, SAXO6, SCLT1, SCN5A, SCNN1G, SCUBE2, SDC4, SEMA4D, SEMA5B, SEMA6A, SERPINI1, SESN3, SESTD1, SETDB2, SH2D3C, SH3GL1, SH3GLB2, SH3RF1, SH3TC2, SHANK2, SHROOM1, SHROOM3, SIK2, SIX2, SKIC3,
SKIC8, SLC12A8, SLC17A9, SLC19A1, SLC22A23, SLC22A5, SLC25A24, SLC25A29, SLC25A34, SLC25A45, SLC26A11, SLC27A2, SLC2A1, SLC2A13, SLC30A6, SLC35D2, SLC35D4, SLC39A9, SLC41A2, SLC43A2, SLC4A1, SLC4A7, SLC5A6, SLC7A5, SLIT2,
SLMAP, SMAD1, SMPDL3A, SNRPG, SNRPGP15, SNX13, SNX31, SOD3, SORT1, SOWAHA, SOWAHB, SOX11, SP7, SPAG17, SPARC, SPATA13, SPATA18, SPATA4, SPECC1L, SPEF1, SPEF2, SPEG, SPG7, SPHK1, SPINT1,
SPRED1, SPRY1, SPRY2, SPSB3, SPSB4, SPTAN1, SPTBN2, SPTSSB, SRC, SRRM2, SRSF7, SSTR5, SSX2IP, STIMATE, STIP1, STK16, STK33, STON2, STXBP5L, SYF2, SYNE1, SYNE2, SYT5, SYT7, TACC1,
TADA2B, TANC1, TBC1D2B, TBC1D5, TBC1D9, TBCCD1, TBR1, TCTN3, TEAD4, TEKT2, TEKT3, TENT5C, TEP1, TET3, TEX26, TEX9, TFAP2A, TFIP11, TGIF1, THEM4, TIAL1, TIAM1, TIMCC, TIPE2, TIPE3,
TMBIM1, TMC5, TMCO1, TMED7, TMED7-TICAM2, TMEM18, TMEM203, TMEM209, TMEM238, TMEM38B, TMEM63B, TMEM64, TMEM67, TNFRSF21, TNK2, TNRC18, TNS1, TOMT, TPRN, TRARG1, TRIM13, TRIM37, TRIM45, TRIM65, TRMT6,
TRPM4, TSPAN33, TSPAN4, TTBK2, TTC21A, TTC22, TTC39A, TTC39B, TTC6, TTC7A, TTC9C, TTLL13, TTLL5, TTLL7, TTLL9, TUFT1, TULP3, TUT4, TXLNA, TXNDC5, UBA2, UBA5, UBE3C, UBP1, UBQLN4,
UGCG, ULK2, UNC119, UPF1, UQCRQ, USP1, USP2, USP25, USP42, USP43, USP53, VASN, VAV2, VSTM5, VWA3A, VWA3B, WASHC5, WDPCP, WDR19, WDR35, WDR49, WDR5, WDR77, WDR88, WDR93,
WEE1, WNK1, WNT3, WNT6, WTIP, WWC1, XRRA1, YY1, ZBED4, ZBED6, ZBTB21, ZC2HC1A, ZC3H3, ZEB2, ZFAND5, ZFHX4, ZFP36, ZFYVE28, ZMYND10, ZNF346, ZNF420, ZNF585A, ZNF585B, ZNF593, ZNF654,
ZNRF1, ZSCAN29, ZYG11B

Set: PMC3889689-elife01439s001.xls-RFX2 Rnaseq Chip DirectDE final-ENSG ID RFX2
Study: PMC3889689
